GO term: molybdopterin-synthase sulfurtransferase activity
Species: Xenopus tropicalis
Database: Gene Ontology annotations
Description: Catalysis of the reaction: [Molybdopterin-synthase sulfur-carrier protein]-Gly-Gly-AMP + [cysteine desulfurase]-S-sulfanyl-L-cysteine = AMP [molybdopterin-synthase sulfur-carrier protein]-Gly-NH-CH(2)-C(O)SH + cysteine desulfurase.
Identifier: GO:0061604
Parent terms: is a sulfurtransferase activity
Aspect: molecular function
Evidence codes: IEA electronic annotation

Genes annotated directly (1):
- mocs3 (molybdenum cofactor synthesis 3): enables, IEA
